Soluble quinoprotein glucose/sorbosone dehydrogenase
Homo sapiens, Harmonizome dataset InterPro Predicted Protein Domain Annotations

Link: https://www.ebi.ac.uk/interpro/entry/IPR011041
Set type: protein domain
Association: protein-protein domain associations by sequence similarity to domain signatures
Measurement: association by computational motif search

Genes (7):
- LGI3 (leucine rich repeat LGI family member 3)
- HHIPL2 (HHIP like 2)
- EML5 (EMAP like 5)
- HHIP (hedgehog interacting protein)
- MED16 (mediator complex subunit 16)
- OLFM4 (olfactomedin 4)
- HHIPL1 (HHIP like 1)
